GO term: menaquinone biosynthetic process
Species: Drosophila melanogaster
Database: Gene Ontology annotations
Description: The chemical reactions and pathways resulting in the formation of any of the menaquinones. Structurally, menaquinones consist of a methylated naphthoquinone ring structure and side chains composed of a variable number of unsaturated isoprenoid residues. Menaquinones that have vitamin K activity and are known as vitamin K2.
Identifier: GO:0009234
Synonyms: menaquinone anabolism; menaquinone biosynthesis; menaquinone formation; menaquinone synthesis; menatetrenone biosynthesis; menatetrenone biosynthetic process
Parent terms: is a menaquinone metabolic process; is a ketone biosynthetic process
Aspect: biological process
Evidence codes: IBA biological aspect of ancestor; IEA electronic annotation; IMP mutant phenotype

Genes annotated directly (1):
- heix (heixuedian): involved in, IMP PMID:22582012; IBA; IEA
